Disease: pontocerebellar hypoplasia type 11
Species: Mus musculus
Database: Alliance of Genome Resources disease annotations
Description: A pontocerebellar hypoplasia characterized by severely delayed psychomotor development with intellectual disability and poor speech, microcephaly, dysmorphic features, and pontocerebellar hypoplasia on brain imaging that has material basis in homozygous or compound heterozygous mutation in the TBC1D23 gene on chromosome 3q12.1-q12.2.
Identifier: DOID:0112324
Synonyms: PCH11
Parent terms: is a autosomal recessive disease; is a pontocerebellar hypoplasia
Evidence codes: IEA electronic annotation

Associated genes (1):
- Tbc1d23 (TBC1 domain family, member 23): implicated via orthology, IEA based on TBC1D23 (Hsa)
